Gene set: HCC364
Species: Homo sapiens
Database: Harmonizome dataset CCLE Cell Line Gene CNV Profiles
Description: cell line derived from lung (Cancer Cell Line Encyclopedia)
Set type: cell line
Association: gene-cell line associations by copy number variation of gene across cell lines
Measurement: copy number variation by microarray

High copy number (17):
- RGS5 (regulator of G protein signaling 5)
- LARGE1 (LARGE xylosyl- and glucuronyltransferase 1)
- CHIAP2 (chitinase, acidic pseudogene 2)
- H6PD (hexose-6-phosphate dehydrogenase/glucose 1-dehydrogenase)
- SPSB1 (splA/ryanodine receptor domain and SOCS box containing 1)
- NCALD (neurocalcin delta)
- PDPR (pyruvate dehydrogenase phosphatase regulatory subunit)
- LRRC37A (leucine rich repeat containing 37A)
- ARL17B (ARF like GTPase 17B)
- ARL17A (ARF like GTPase 17A)
- APBA1 (amyloid beta precursor protein binding family A member 1)
- MCEE (methylmalonyl-CoA epimerase)
- CHRNA7 (cholinergic receptor nicotinic alpha 7 subunit)
- DIAPH2 (diaphanous related formin 2)
- SLC25A37 (solute carrier family 25 member 37)
- TTTY22 (testis expressed transcript, Y-linked 22)
- FMN2 (formin 2)

Low copy number (1232):
BLOC1S5-TXNDC5, ZFYVE1, BNIP5, PRPSAP2, MIR5095, SLC30A8, SERPINB5, ARSH, ARSL, ARSD, RDH16, LOC389906, PRKX, NPRL3, IDE, KRT16P2, DLGAP1, MXRA5, LRRTM3, STK39, LOC285768, ARHGAP8, NFKBIE, MIR4647, SLC35B2,
TMEM151B, HSP90AB1, SPATS1, SLC29A1, MIR4642, ZNF629, ZNF764, DCTPP1, ZNF771, SEPHS2, MIR4518, ZNF747, LINC01546, TBC1D10B, SEPTIN1, MYL11, ZNF48, CD2BP2, MRPL14, TMEM63B, LOC730183, SNORA30, FBRS, SRCAP, LOC100862671,
ZNF785, ZNF688, ZNF689, PGK2, CRISP3, CRISP2, GLYATL3, RHAG, C6orf141, DRC5, CDC5L, CLEC19A, PLA2G7, ANKRD66, SLC25A27, TDRD6, ENPP4, ENPP5, FBXO9, GSTA3, LOC613037, GDPD3, MAPK3, ZNF768, ITGAL,
TFAP2D, CORO1A, MMUT, IL17F, IL17A, MIR206, MIR133B, MCM3, EFHC1, PAQR8, GSTA7P, LOC730101, CAPN11, TLCD3B, FIMP1, ALDOA, YPEL3, TBX6, PPP4C, MIR3180-4, LINC03040, RRN3, C16orf54, KIF22, MAZ,
PRRT2, ZG16, CDIPTOSP, CDIPT, PAGR1, MVP, SEZ6L2, ASPHD1, KCTD13, TMEM219, VEGFA, GTPBP2, MAD2L1BP, RSPH9, MRPS18A, TMC7, ITPRIPL2, COQ7, QPRT, PHKG2, RNF40, CFAP119, GFRAL, SYT17, CCP110,
GDE1, VPS35L, TMC5, LYRM1, PDILT, HCRTR2, CRISP1, DEFB112, DEFB113, DEFB110, DEFB133, DEFB114, ANKS4B, ZP2, LDAF1, ABCA15P, CRYM, UMOD, CD19, NFATC2IP, MIR4517, RABEP2, SPNS1, LAT, SH2B1,
LOC100289092, ATP2A1, ATXN2L, TUFM, MIR4721, AARS2, CENPQ, ADGRF5, MEP1A, GSTA4, CILK1, DCUN1D3, GCM1, LOC81691, ACSM3, THUMPD1, ERI2, GSTA5, ARL6IP1, MIR193B, MIR365A, BFAR, ERCC4, ADGRF4, SMG1P5,
MIR484, TFAP2B, SPN, DNPH1, TTBK1, ZNF318, SLC22A7, CRIP3, TJAP1, LRRC73, DLK2, POLR1C, YIPF3, XPO5, POLH, EDN1, HS3ST2, ARSF, PRR14, PLA2G10, MIR5685, ELOVL5, RPS16P5, COG7, SMG1,
GUCA1B, MRPS10, MRTFB, MOSMO, UQCRC2, VWA3A, RRN3P1, GP2, RRN3P2, LOC554206, ADGRF1, CYP39A1, OPN5, ADGRF2P, ACSM1, C16orf82, MIR4718, RPS15A, MPV17L, MARF1, HAPSTR1, ATF7IP2, CHP2, LCMT1-AS2, ZKSCAN2,
LINC00701, SLC7A5P1, TBCC, ATP6V0CP3, PTK7, SRF, BICRAL, PEX39, RPL7L1, TRAM2, KLHDC3, GNMT, CNPY3, PTCRA, MEA1, RRP36, PPP2R5D, PEX6, CUL7, MRPL2, KLC4, KLHL31, HIRIP3, IL21R-AS1, HIVEP1,
MDC1, NRM, PPP1R18, C6orf136, DHX16, TUBB, ATAT1, FLOT1, IER3, BCAR4, RSL1D1, EARS2, GGA2, LINC01512, GUCA1A, KNOP1, DNAH3, MIR586, PDZD9, SACK1B, NUBP1, TVP23A, BAG2, RAB23, DEXI,
SCNN1G, RUNX2, IL27, CLN3, APOBR, UBFD1, NUPR1, SBK1, TNFRSF21, SGF29, SULT1A2, FRS3, TOMM6, PRICKLE4, PGC, MIR4641, LRRC1, DEF6, ZNF76, CLPSL2, FANCE, RPL10A, ACSM5, FLJ21408, CUL9,
GUSBP4, RBBP6, EMP2, AQP8, LCMT1, APOBEC2, OARD1, TSPO2, TREML1, TREM2, TREML3P, TREML5P, TREML4, TREM1, NCR2, TREML2, LITAF, TDRG1, TNRC6A, UBR2, PRPH2, GPRC5B, TMEM14A, BEND6, CEP20,
SFTA2, GTF2H4, VARS2, MIR4640, DDR1, MUC21, TMEM114, METTL22, ERN2, BRCA1, PARN, TNFRSF17, IGSF6, USP31, GSPT1, ZC3H7A, KDM8, SLC5A11, TEAD3, ARHGAP17, TNP2, PRM1, PRM3, PRM2, NTAN1,
SOCS1, COL21A1, TMEM186, NDUFAB1, XPO6, SCNN1B, TFEB, TAF8, BYSL, MED20, CDR2, LHFPL5, SRPK1, FOXP4, MIR5690, ARMC12, SCUBE3, PALB2, PLK1, DCTN5, NFYA, UNC5CL, LINC00951, NPIPB5, SMG1P1,
KLK15, SHISA6, H2BW1, KIAA1586, ZNF451, MUCL3, HCG27, POU5F1, TCF19, MUC22, C6orf15, HLA-C, CDSN, MIR877, HLA-E, ABCF1, PPP1R10, GNL1, MRPS18B, PRR3, PTCHD4, CLPS, CLPSL1, IL21R, NSMCE1,
PKHD1, RMI2, METTL9, EEF2K, TULP1, KIFC1, ZBTB9, KCNK16, GSTA1, LEMD2, MLN, LINC01016, ACSM2A, TINAG, CIITA, MAPK13, BMP5, RRN3P3, CACNG3, PPARD, USP49, MIR1275, SMIM29, SPDEF, HMGA1,
PACSIN1, RPS10, NUDT3, RPS10-NUDT3, POLR3E, TCP11, SNRPC, MOCS1, ABCC10, CPPED1, TEKT5, GTF3C1, CC2D2B, DOC2A, INO80E, HLA-B, PSORS1C2, PSORS1C1, GYG2, C6orf132, KCNK17, TRERF1, DAXX, ZBTB22, TAPBP,
PFDN6, RGL2, B3GALT4, RPS18, WDR46, ACSM2B, PHF1, CUTA, MIR5004, UQCC2, BAK1, LINC00336, GGNBP1, BRPF3, MAPK14, SLC26A8, CLEC16A, PMM2, ILRUN, TAF11, BLTP3A, TXNDC11, USP7, PSORS1C3, TAOK2,
HLA-L, RPP21, TRIM40, TRIM10, TRIM15, TRIM26, MLST8, MIR4717, SNORD60, MIR3677, MIR3180-5, MIR940, BRICD5, RAB26, RNPS1, DNASE1L2, E4F1, MIR4516, ECI1, PGP, LOC652276, FLJ42627, SNORA64, SNHG9, SNORA10,
SNORA78, RPS2, ZNF598, NPW, SYNGR3, RNF151, MSRB1, RPL3L, NDUFB10, MIR219A1, HSD17B8, HCG25, VPS52, SLC39A7, RING1, HLA-DPA1, COL11A2, RXRB, ITPR3, SYNGAP1, KIF6, HLA-DQA2, MLIP-IT1, ABCC6P2, RCAN2,
CCND3, HLA-DRB1, SNN, ADCY10P1, BMERB1, IQCK, ENTPD1-AS1, FAHD1, MEIOB, MIR3177, TRIM31, POLR1H, PPP1R11, MIR3178, NTN3, ATP6V0C, AMDHD2, TEDC2, CEMP1, TBC1D24, ABCA3, TRAF7, CASKIN1, ABCA17P, CCNF,
PKD1, MIR1225, KCNK5, SAYSD1, ERVK13-1, PDPK1, KCTD5, CTNNA3, NHERF2, NTHL1, OR12D2, OR11A1, OR14J1, OR5V1, OR12D3, OR10C1, TRIM27, LOC401242, LOC100129636, ZNF311, OR2W1, OR2B3, OR2J3, HS3ST6, GFER,
TBL3, NOXO1, HLA-DOA, HLA-DMB, BRD2, GSTA2, ETV7, SULT1A1, GRM4, ANKS1A, ABAT, LINC00254, HAGH, IGFALS, SPSB3, NUBP2, JPT2, RNF39, TRIM39-RPP21, TRIM39, PRSS27, CDKN1A, RAB44, SRSF3, SRRM2-AS1,
TSC2, LOC100131047, PXT1, STK38, OR2H1, GLO1, HLA-DMA, DNAJA3, PPIL1, DST, KIR2DL4, CD2AP, LINC01012, CCDC167, RNF8, PIM1, CMTR1, PRSS21, MIR3925, PRSS33, SRRM2, PRSS41, FLYWCH2, ELOB, ZG16B,
PRSS30P, PRSS22, MDGA1, ZKSCAN4, ZSCAN26, NKAPL, ZSCAN9, TOB2P1, ZSCAN31, SCAND3, GPX5, ZSCAN12, ZKSCAN3, ZSCAN23, VASN, HMOX2, GABBR1, HLA-F, UBD, MAS1L, LOC554223, HCG4, HLA-G, DUSP22, NOMO2,
ZNF165, ZSCAN12P1, OR2B6, PSMB8, TAP2, PSMB8-AS1, OR2B2, HMGCLL1, H3C12, H2BC17, H2AC17, DNAAF8, SMIM22, SEPTIN12, ZNF500, NMRAL1, UBN1, C6orf89, DAAM2, HLA-J, IL4R, UNKL, TSR3, CCDC154, GNPTG,
UQCC4, BAIAP3, NAGPA-AS1, NAGPA, C16orf89, GUSBP2, SOX8, LGSN, LOC644669, KATNIP, EME2, MRPS34, NME3, TMEM217, TBC1D22B, HCG18, HCG17, MGAT5, TNFRSF12A, HCFC1R1, CLDN9, CLDN6, ZKSCAN8, MMP25, ZSCAN16,
LOC100128770, BICDL2, THOC6, PAQR4, PKMYT1, KREMEN2, FLYWCH1, GREP1, ZSCAN10, SNRPD1, PGBD1, GPX6, ZFAND3, CORO7, CDIP1, C16orf96, MOG, ZFP57, ALG1, EEF2KMT, C1QTNF8, H1-5, H2AC16, H3C10, LOC100131289,
H2BC13, H2BC14, H2AC13, H2AC14, H4C11, H4C12, H2BC15, H2AC15, LMF1, FBXL16, CCDC78, CIAO3, METRN, HAGHL, ANTKMT, HLA-DPB1, ROGDI, H4C13, H3C11, NUDT16L1, ANKS3, PNPLA1, ZNF391, ZNF204P, ZNF184,
VN1R10P, POM121L2, B4GALNT3, CLCN7, TMEM204, UBE2I, SEC14L5, PRSS16, H4C9, H2BC11, H2BC12, H2AC12, H2AC11, MIR3143, GLIS2, PAM16, LOC100270746, ESCO1, SSTR5-AS1, SSTR5, FKBPL, ATF6B, SNX29P2, IL32, MIR320C1,
CORO7-PAM16, MGRN1, MIR1-2, MIR133A1, UBALD1, GLP1R, PI16, IFITM4P, LINC01015, PRR25, GNG13, ZNF213, ZNF205-AS1, ZNF205, WDR24, WFIKKN1, METTL26, MCRIP2, SNORD32B, OR2H2, ABCC6, CRAMP1, LOC100507501, TFAP4, PTP4A1,
TNXA, CYP21A1P, CYP21A2, AIF1, HCG22, MAPK8IP3, MTCH1, DNAH8, OR1F2P, ZNF200, OR1F1, TIGD7, ZNF263, ZNF75A, LINC00921, XG, MIB1, HLA-F-AS1, MCCD1, MIR4462, HLA-DPB2, TPSB2, TPSAB1, RHBDL1, CARHSP1,
PTX4, JMJD8, STUB1, SNORD84, NFKBIL1, ATP6V1G2, NCR3, TNF, LST1, LTB, LTA, GRIN2A, C4B, DXO, WHR1, C4B_2, C4A, MIR1236, HLA-DRA, LOC606724, SLX1A-SULT1A3, SLX1A, SLX1B, LOC388242, BOLA2,
LOC613038, SULT1A4, SULT1A3, BOLA2B, SLX1B-SULT1A4, SNX29P1, HCG9, MIR4646, APOM, LY6G5C, LY6G5B, CSNK2B, ABCC1, GPANK1, C6orf47, TSBP1, FGD2, MICB, MEFV, OR2C1, MTRNR2L4, ZNF174, ZSCAN32, IFT38, C16orf90,
ABHD3, NCOR1P1, MIR662, PSMB9, GLYR1, TPSD1, LOC100134868, WDR90, RHOT2, GREB1L, ABCC6P1, NHLRC4, PIGQ, PPL, KAAG1, MRS2, HDGFL1, KLF7, DDX39B, SNORD117, ATP6V1G2-DDX39B, HS3ST4, DECR2, NRSN1, SNORD48,
HSPA1B, NEU1, SNORD52, SNHG32, CFB, EHMT2, SLC44A4, ZBTB12, C2, SKIC2, NELFE, VWA7, VARS1, SAPCD1, LY6G6C, LY6G6E, LY6G6D, CLIC1, MPIG6B, DDAH2, LY6G6F, ABHD16A, MSH5-SAPCD1, MSH5, BTNL2,
TNXB, ALDH5A1, MIR663A, MIR663AHG, SMG1P2, HLA-DOB, SLX4, NLRC3, NAA60, ZNF597, CST7, CCHCR1, ABT1, ZNF322, POLR1HASP, PHF3, ACSS1, CHTF18, MSLN, GGTLC1, SUPT3H, PRR35, CST13P, CST8, TELO2,
FAM182B, AGPAT1, RNF5, EGFL8, PPT2-EGFL8, PPT2, LOC100507547, PRRT1, ACOT13, TDP2, C6orf62, ADCY9, PRKCB, HSPA1A, HSPA1L, LSM2, HCG23, LINC00240, SRL, BAG6, SNORA38, NXT1, HLA-DRB5, CSTL1, LOC100288637,
GCLC, CST2, KCTD20, NANP, OR2J2, ZNF337, LOC285819, HMGN4, HCG11, BTN1A1, BTN2A3P, BTN2A2, BTN3A2, H3C8, H2BC10, H4C7, H4C6, H3C7, H2BC9, LINC00235, MIR548A2, H2AC4, NINL, CST4, CST9,
CST3, AGER, PBX2, GPSM3, VSX1, APMAP, LOC284798, ENTPD6, TAP1, FLJ33581, MIR5587, GMNN, MIR3176, CAPN15, H2AC2P, SLC17A4, SLC17A1, IFT140, LOC285847, BTN3A3, FKBP5, CHST11, NME4, PGAP6, LOC100134368,
PKD1P1, KIAA0319, NKX2-2, TANC1, PRRC2A, NAPB, GZF1, CD93, LINC00656, GINS1, CST1, H4C8, BTN3A1, H1-1, H1-2, H4C2, H4C1, H3C2, H3C1, FAM182A, CST11, CPNE5, SLC17A2, TRIM38, RIPOR2,
PAX1, ROCK1, H2BC1, H2AC1, SLC17A3, NKX2-4, XRN2, PRL, CMAHP, NBAT1, SCGN, MRPL28, GATA6, OTOA, THBD, SSTR4, ABHD12, ERVFRD-1, SMIM13, H1-3, NOTCH4, RAB11FIP3, PYGB, CST5, CHGB,
LOC643406, SOX4, CNTN5, SEL1L2, NDUFAF5, ESF1, HBM, HBA1, HBA2, HBQ1, PROKR2, PCNA, PCNA-AS1, TMEM230, TPMT, NHLRC1, ID4, RAB40C, MIR3192, POLR3F, RBBP9, SEC23B, SMIM26, LOC284788, LINC00261,
H1-6, H4C3, HFE, BTBD3, ELOVL2, DNASE1, H3C6, CST9L, TRMT6, C10orf88, TMEM14B, MAK, FAM24A, HLA-DQB2, GPCPD1, KIZ, LINC01432, SLC25A51P1, TMEM170B, FAM24B, LOC399815, RNF144B, FAM8A1, SNAP25, KDM1B,
ANKEF1, NUP153, KIF13A, ISM1-AS1, GPLD1, LAMP5, DZANK1, LINC00851, KAT14, ZNF133, PET117, SCP2D1, LOC100270804, LINC00652, DEK, LINC01433, ADRA1D, RBM24, HAO1, TMX4, BMP2, H2BC4, H2AC6, SLC23A2, PRNT,
PRNP, PRND, LOC100130357, LOC100294145, CRLS1, LRRN4, IKZF5, PSTK, MCM8, TMEM14C, CUZD1, SHLD1, CD24, LINC00658, NOL7, RANBP9, SIRT5, TBC1D7, MIR548A1, FAM24B-CUZD1, NAA20, LUC7L, JAG1, KIR2DS4, MKKS,
OTOR, SNRPB2, RNF182, LOC339593, H2BC8, H2AC8, ISM1, CTAGE1, MGME1, OVOL2, SCP2D1-AS1, FOXA2, FKBP1A, TGM6, ZNF343, SNORD119, SNRPB, RAD21L1, FAM110A, MIR1292, NOP56, SNORD86, SNORD57, SNORA51, SNORD110,
SNORD56, CPXM1, C20orf141, PCED1A, TMEM239, DDRGK1, SLC4A11, BUB3, HMX2, RPUSD1, FASTKD5, UBOX5-AS1, UBOX5, AVP, OXT, MRPS26, GNRH2, TFAP2A, TFAP2A-AS1, MIR5689, LINC00518, PAK1IP1, NOMO3, INSM1, MIR4482,
GSTO1, MIR609, MIR936, COL17A1, SFR1, SLK, CFAP58
